Organism: Canis lupus familiaris
Source: Gene Ontology annotations
Aspect: biological process
Evidence codes: IEA electronic annotation

Genes annotated directly (1):
- ALPL (alkaline phosphatase, biomineralization associated): involved in, IEA

GO term: futile creatine cycle
The phosphorylation and dephosphorylation of creatine in a futile cycle, which dissipates the high energy charge of phosphocreatine as heat without performing any mechanical or chemical work. The futile creatine cycle takes place in thermogenic fat cells and is part of adaptive thermogenesis.
Identifier: GO:0140651
Parent terms: is a metabolic process; part of adaptive thermogenesis
